GO term: regulation of attachment of spindle microtubules to kinetochore
Species: Drosophila melanogaster
Database: Gene Ontology annotations
Description: Any process that modulates the frequency, rate or extent of the attachment of spindle microtubules to the kinetochore.
Identifier: GO:0051988
Synonyms: regulation of kinetochore-microtubule attachment
Parent terms: is a regulation of cell cycle process
Regulates: regulates attachment of spindle microtubules to kinetochore
Child terms with annotated genes: positive regulation of attachment of spindle microtubules to kinetochore (1)
Aspect: biological process
Evidence codes: NAS non-traceable author statement

Genes annotated directly (3):
- rod (rough deal): involved in, NAS PMID:12686595
- Zw10 (Zeste-white 10): involved in, NAS PMID:12686595
- Zwilch (zwilch): involved in, NAS PMID:12686595

Complexes and other annotated entities (1):
- RZZ complex: involved in, NAS PMID:12686595

Further genes annotated to more specific terms (1):
- CG9135 (uncharacterized protein)
